Platichthys flesus: curated Gene Ontology annotations
Source: UniProt-GOA
Evidence codes: ISS sequence or structural similarity

cytoplasm (cellular component, GO:0005737)
- rpl35 (Large ribosomal subunit protein uL29): located in, ISS
- tp53 (Cellular tumor antigen p53): located in, ISS

cytoskeleton (cellular component, GO:0005856)
- Q9IAU6 (Beta-actin): located in, ISS

dense body (cellular component, GO:0097433)
- Q9IAU6: located in, ISS

focal adhesion (cellular component, GO:0005925)
- Q9IAU6: located in, ISS

mitochondrion (cellular component, GO:0005739)
- tp53: located in, ISS

nucleus (cellular component, GO:0005634)
- tp53: located in, ISS

plasma membrane (cellular component, GO:0005886)
- Q9IAU6: located in, ISS

molecular condensate scaffold activity (molecular function, GO:0140693)
- tp53: enables, ISS

promoter-specific chromatin binding (molecular function, GO:1990841)
- tp53: enables, ISS

DNA damage response (biological process, GO:0006974)
- tp53: involved in, ISS

positive regulation of transcription by RNA polymerase II (biological process, GO:0045944)
- tp53: involved in, ISS
